# regulation of membrane permeability

Organism: Macaca mulatta
Source: Gene Ontology annotations
Aspect: biological process
Evidence codes: IBA biological aspect of ancestor; IEA electronic annotation

Any process that modulates the frequency, rate or extent of the passage or uptake of molecules by a membrane.

Genes annotated directly (1):
- F11R (F11 receptor): involved in, IBA; IEA

Genes annotated directly: involved in, IEA (4):
TMIGD1, TJP2, APOLD1, CLDN3

Further genes annotated to more specific terms (36):
ACAA2, ALKBH7, ATF2, BAD, BCL2, BCL2L1, BOK, CLDND1, F7HJH1, GNB1L, GSK3B, HEG1, HIP1R, LAPTM4A, LAPTM4B, LAPTM5, LOC106994967, LOC114669858, LOC713693, LOC719811, LRRK2, MUL1, NAIF1, NOL3, PPIF,
RHOT1, RHOT2, SLC25A31, SLC25A4, SLC25A43, SLC35F6, SPG7, STPG1, TMEM102, VDAC2, ZNF205

Identifier: GO:0090559
Parent terms: is a regulation of biological quality
Child terms with annotated genes: regulation of mitochondrial membrane permeability (30); regulation of lysosomal membrane permeability (3); negative regulation of membrane permeability (10); positive regulation of membrane permeability (14)
